Organism: Caenorhabditis elegans
Source: Alliance of Genome Resources disease annotations
Evidence codes: IEA electronic annotation

Associated genes (26):
- adm-2 (Disintegrin and metalloproteinase domain-containing protein adm-2): marker via orthology, IEA based on ADAM9 (Hsa)
- brc-1 (Breast cancer type 1 susceptibility protein homolog;RING-type E3 ubiquitin transferase BRCA1): implicated via orthology, IEA based on BRCA1 (Hsa)
- cdk-4 (Cyclin-dependent kinase 4 homolog): marker via orthology, IEA based on CDK4 (Hsa)
- ced-9 (Apoptosis regulator ced-9): marker via orthology, IEA based on BCL2 (Hsa)
- cki-1 (Cyclin-dependent kinase inhibitor 1): marker via orthology, IEA based on CDKN1B (Hsa)
- cki-2 (Cyclin-dependent kinase inhibitor domain-containing protein): marker via orthology, IEA based on CDKN1B (Hsa); IEA based on CDKN1A (Hsa)
- cyd-1 (G1/S-specific cyclin-D): marker via orthology, IEA based on CCND1 (Hsa)
- cye-1 (G1/S-specific cyclin-E): marker via orthology, IEA based on CCNE1 (Hsa)
- daf-18 (Phosphatidylinositol 3,4,5-trisphosphate 3-phosphatase and dual-specificity protein phosphatase daf-18): marker via orthology, IEA based on PTEN (Hsa)
- dlg-1 (Disks large homolog 1): marker via orthology, IEA based on DLG1 (Hsa)
- F59F5.3 (Protein kinase domain-containing protein): marker via orthology, IEA based on CSF1R (Hsa)
- hda-1 (Histone deacetylase 1): marker via orthology, IEA based on HDAC1 (Hsa), HDAC2 (Hsa)
- hda-3 (Histone deacetylase): marker via orthology, IEA based on HDAC1 (Hsa), HDAC2 (Hsa)
- hda-6 (Histone deacetylase 6;UBP-type domain-containing protein;histone deacetylase): marker via orthology, IEA based on HDAC6 (Hsa)
- hmp-1 (Alpha-catenin-like protein hmp-1;Vinculin): marker via orthology, IEA based on CTNNA1 (Hsa)
- mlh-1 (DNA mismatch repair protein S5 domain-containing protein): marker via orthology, IEA based on MLH1 (Hsa)
- msh-2 (DNA mismatch repair proteins mutS family domain-containing protein): marker via orthology, IEA based on MSH2 (Hsa)
- nhr-209 (Nuclear hormone receptor family member nhr-209): implicated via orthology, IEA based on THRB (Hsa)
- phb-1 (Mitochondrial prohibitin complex protein 1): marker via orthology, IEA based on PHB1 (Hsa)
- R02F2.1 (Cyclin-like domain-containing protein): marker via orthology, IEA based on CCNG1 (Hsa)
- rsp-3 (putative splicing factor, arginine/serine-rich 3): marker via orthology, IEA based on SRSF1 (Hsa)
- skpt-1 (F-box domain-containing protein): marker via orthology, IEA based on SKP2 (Hsa)
- sta-1 (Signal transducer and activator of transcription 1): marker via orthology, IEA based on STAT3 (Hsa)
- top-2 (DNA topoisomerase 2 top-2): marker via orthology, IEA based on TOP2A (Hsa)
- trt-1 (Telomerase reverse transcriptase): marker via orthology, IEA based on TERT (Hsa)
- zmp-5 (Peptidase metallopeptidase domain-containing protein): marker via orthology, IEA based on MMP2 (Hsa)

Disease: cervix uteri carcinoma in situ
An uterus carcinoma in situ that is located in the uterine cervix.
Identifier: DOID:8991
Synonyms: carcinoma in situ of cervix; carcinoma in situ of uterine cervix; carcinoma of cervix stage 0; cervical intraepithelial neoplasia; Cervical Intraepithelial Neoplasia, Grade III; cervical intraepithelial neoplasia grade III with severe dysplasia
Parent terms: is a Uterine Cervical Neoplasms; is a uterus carcinoma in situ
